Tfap4 (transcription factor AP4) (part 2 of 3)
Mus musculus, TFLink, small- and large-scale evidence

Targets, continued:
Akip1, Pias2, Prorp, Usp9x, Ide, Cd320, Abhd2, Dnm1l, Irf7, Bet1l, Hif1a, Zranb2, Mis18a, Prr11, Mrpl3, Dkc1, S100a3, Klhdc8b, Nek1, Srgap1, Ppm1l, Arid1a, Eif3h, Fbxl2, Elof1,
Mink1, Mcoln2, Trio, Auh, Bcr, Abi3, Zfp109, Mrpl57, Zfp810, Smg7, St6galnac4, Fbxo36, Npff, Fbxw4, Fau, Trappc3, Klhl18, Arrb1, Scg3, Ascl4, Dpagt1, Pex14, Dcbld2, Usp1, Iglj2,
Slc38a12, Zhx2, Clybl, Crem, Zfp790, Arpp19, Zfr, Mcm7, Zbtb20, Ms4a7, Plgrkt, Nrf1, Nudt8, Tagap1, Mks1, Cdc5l, Syne2, Ppm1k, Tm9sf4, Zbtb21, Atp10a, H6pd, Tspan17, Fgf18, Chrd,
Rora, Scap, Acat2, Ric8b, Taf13, Phxr2, Bbs9, Stk3, Metap1, Whamm, Srsf4, Vps33a, Paip2, Pycr2, Ncbp3, Rps6kc1, Rwdd3, Eme2, Psmg3, Chmp4b, Rtn4rl1, Celf1, Elk4, Bclaf3, Foxo4,
Ubqln1, Stap1, Fbxo3, Syk, Dact3, Coro7, Socs7, Iqgap1, Aldh18a1, Knstrn, Uhmk1, Errfi1, Eif3j1, Plscr1, Tbc1d19, Ly75, Napa, Helz2, Ift140, Pop7, Marchf1, Mamstr, Apbb1, Fam53c, Pde8a,
Snai2, Patz1, H2bc4, Map2, Wipf2, Memo1, Ltn1, Ifngr2, Pacsin2, Tmem70, Hmgcl, Zmym4, Polr3e, Mapk8ip3, Ganab, Cops9, Gstm4, Slc29a2, Stub1, Mrpl20, Slc9a7, Marchf5, Mipep, Arhgap39, Acap3,
Ephx2, Cntn2, Ndufv2, Prim1, Gcnt4, Phkb, Rc3h1, Zfp942, Ilrun, Ncald, Hsf4, Arhgap33, Riox2, Tor1aip2, Ormdl2, Tspoap1, Klrb1b, Mccc1, Desi2, Pmaip1, Wnk1, Pi4k2b, Cetn2, Marcksl1, Wdr46,
H3c2, Epsti1, Psen1, Mphosph6, Mbnl2, Ppfia3, Ntpcr, Fbl, Crmp1, Sesn1, Mrps25, Kdm5b, Rbm12b2, Usp45, Tbcc, Ppm1h, Ftsj3, Cltc, Snx14, Gmfb, Spg11, Slk, Casc3, Plcb3, Cplx3,
Nopchap1, Maskbp3, Zfp719, Hykk, Flvcr1, Gramd1a, Lmbrd1, Lrrc20, Med25, Oaz1, Tdp2, Trmt44, Anapc15, Atxn7l3, Ube2o, Klf11, Lat, Usp8, Txndc16, Zcrb1, Scrt1, Lsm8, Serpini1, Mettl28, Mzf1,
Lsm5, Map4, Vamp8, Ppid, Kpna2, Acad9, Ankrd13b, Fkbp1a, Mtdh, Gpank1, Pbx3, Zfyve16, Tmem184c, Snx30, Nsun4, Pigg, Armh1, Galt, Tdrd5, Srsf9, AA474408, Tulp4, Zbtb34, Gabpb1, Adrb2,
Cfap184, Sptan1, Ubl4a, Commd2, Fam98a, Slc25a46, Tbc1d24, Mtmr2, Nr1h2, Tubb2b, Terf2, Cptp, Opa3, Plekhf2, Dnai1, Slc25a14, Osbpl7, Letm1, Vps16, Tars3, Tprn, Rabl2, Zfp507, Dgkg, Cog2,
Plek2, Psmb4, Dohh, Srcap, Ppig, Tspyl1, Capn15, Mapkbp1, Ube2d2a, Pih1d2, Aplf, Lman2, Zgrf1, Rimkla, Pdia6, Dnttip1, Jmjd8, Catsperg1, Bltp3b, Cip2a, Rnft1, Snd1, Samd13, Ugp2, Aldoa,
Dnaaf1, Ndufb2, Jakmip1, Camta1, Fam111a, Lrrc8c, Prdm2, Vps13b, Cdk5, Gtf2e1, Bola2, Tspan5, Rela, Lcp1, Adprh, Taf5l, Cyfip1, Zfp169, Sft2d1, Socs1, Yap1, Cpsf7, Tmem64, Rab11fip3, Galnt2,
Abhd4, Wdr73, Rinl, Krit1, Efnb2, Cdkl3, Pgk1, Mast2, Ube2b, Rab1b, Zbtb10, Dis3l, 1810062G17Rik, Senp5, Ankrd52, Golga5, Prcc, Dock2, Coq8b, Anks6, Zfp92, Arhgef1, Zfp747, Ago4, Edc4,
Nelfb, Mrps31, Blcap, Pdss1, Snai3, Sigmar1, Rab3gap2, Traf5, Rrp1b, Pafah1b2, Pdxk, Ddx54, Zfc3h1, Ubac1, Chka, Asb15, Cracr2a, Gal3st3, Vcp, Mars2, Paxip1, Pmpca, Zfp563, Tbcel, Prim2,
U2af1, Aasdhppt, Rap2c, Nol9, Rab21, Tnpo2, Sdf4, Gm5148, Sfswap, Alg12, Rundc3a, Zdhhc2, Ttc14, Zfp738, Rpl36a, Chchd5, Uqcrq, Zfp62, Ypel5, Fam222a, Arhgef10l, Caprin1, Dr1, Rprd1b, Smarcc1,
Zmynd19, Ndufa3, Unc13a, Foxn2, Aar2, Suox, Kcnk10, Rexo2, Xrcc6, Nup54, Ccdc150, Ubn1, Psme3, Myl12a, Atp9b, Tmcc1, Nars2, Psph, Yipf4, Nde1, Arl16, Rnf38, Zfp384, Phlpp1, Pdxp,
Cpne3, N4bp2l1, Maf, Prkra, Mcmbp, Fam78a, Pcbp4, 3110001I22Rik, Aftph, Wars2, Mex3a, Arhgef37, Pex12, Rad23b, Rcn2, Adam10, Smg1, Yme1l1, Gtf2b, Rell2, Zcchc17, Arfgef3, Tpst1, Cenpe, Cdc42se2,
Klhl25, Arhgef19, Rfx5, Dvl2, Ifit3, Cox15, Rala, Sp1, Zfpm1, Cep76, Sdf2, Wipf1, Mcoln1, Snrnp200, Tatdn2, Arf6, Adck5, Paqr9, Sec24a, Anapc10, Selenoh, Trim7, Cdk20, Cmss1, Lrrc24,
Batf2, Atox1, Exoc6b, Macrod1, Ifi206, Shcbp1l, Gapdh, Trub2, Pold3, Btbd8, Zfp263, Gpr3, Lrr1, Ap1s3, Mef2d, Dhx37, Fbxo33, Gpr157, Zar1, Sh3bp5l, Ptpa, Foxo6, Tob2, Skap2, Ccdc34,
Abcb4, Irf3, Kcnab3, Myo1g, Mzt1, Irgq, Comtd1, St13, Ndrg4, Rabggta, Ccdc38, Txndc12, Myef2, Isg20, Clic4, Sesn2, Hsd17b2, Traf2, Nxpe3, Jade1, Josd2, Kctd8, Bola1, Srd5a1, Mrpl43,
Dera, Ackr4, Atf4, Zfp943, Cox11, Zbtb8os, Mettl14, Zbtb43, Abhd3, Tmem107, Rexo1, Slf2, Ampd2, Zup1, Cask, Cfap97, Ddx19a, Morc2a, Ppip5k2, Rps3a1, Slc35c1, Afmid, Prr3, Usp38, Trappc12,
Zfp318, St3gal5, Oxct1, Spata2l, Psmd12, Dgcr2, Aco2, Mxd4, Gm42878, Rgs19, Itpa, Rida, Ttll7, Brd9, Zdhhc3, Slamf7, Eif5b, Psma2, 1700056E22Rik, Usp2, Dnajc10, Upf2, Tnfaip6, Pcbp3, Fam193b,
Zbtb25, Trp53rka, Lemd3, Zfp655, Slc4a1ap, Slc12a6, Alg10, Hadh, Topbp1, Rab5a, Rcor1, Cntrl, Rgl1, Nanp, C1qtnf12, Elmod3, Dhx32, Dnm1, Apbb2, Stard8, Cdk10, Espn, Rere, Akap13, Gm27021,
Tfb2m, Agpat3, Klc1, Zfp60, Ppara, Sharpin, Golga7, Kat5, Qser1, Zbtb11, Tex30, Pex11g, Cyp4f13, Fryl, Irf4, Rnf13, Zfp945, Cep41, Srp68, Kat2b, Rtn2, Unc13b, Zfp819, Kif2c, Ciao2a,
Rcsd1, Ddx18, Gpatch2l, E2f7, Mydgf, Myo10, Mrpl34, Stxbp5, Mkks, Ppp1r14b, Celsr2, Tmem163, Dop1b, Spata17, Canx, Mrpl21, Prcp, Polr1has, Hddc2, Macf1, Gpr180, Eid2b, Fads2, Cibar2, Ube4a,
Zfp326, Ppp1r12c, Casz1, Sema3f, Etfdh, Snrpd1, Faap100, Clta, Phlda2, Gnb1l, Hic2, Mob1b, Rngtt, Bub1b, Cdan1, Zdhhc5, Nsmaf, Dtnb, Tgfb3, Tspan33, U2af2, Hmga1, Scn8a, Trim35, Saraf,
Atp6v0e, Osbpl1a, Hepacam2, Foxd2, Hes6, Nova1, Nenf, Rhoc, Rnf141, Hdac9, Pla2g2c, Pmepa1, Mnmip1, Sltm, Ripor2, Septin10, Sdhaf2, Relb, Ahsa1, Zfp513, Cln3, Gm826, Ino80e, Stx5a, Ncoa5,
Commd1b, Zfp146, Tcf12, Casp6, Uspl1, Vps28, Zfp628, Cds2, Spsb1, Plec, Padi2, Irf8, Epc1, Prxl2b, Slc25a25, Syt6, Chmp2a, Triqk, Odad3, Zfp2, Fbxl4, Dapp1, Stambpl1, Scaf1, Rab20,
Eif6, Mbtd1, Clec16a, Emc4, Hmces, Chchd4, Pot1a, Nr2c1, Cenpm, Plag1, Tmem147, Jph1, Mtmr6, Cdc25c, Pomk, Akt1, Dmpk, Flad1, Sfi1, Mapkapk5, Med6, Hhex, Tpd52, Ifrd1, Arhgap31,
Etfb, Pum2, Cfap53, Mmp17, Yif1a, Ndufs4, Wasf2, Ccdc158, Plekha2, Rps19, Ulk2, Tmem38b, Ssmem1, Lonp1, Snhg16, Kcnh1, Gm49342, Rdm1, Zbtb6, Ankrd13c, Zfp575, Crebl2, Bub3, Txnl4b, Gpatch4,
Htra2, Adh5, Plcl2, Rfesd, Csnk2b, Rad51b, Slc39a8, Slc39a2, Vps53, Fam43a, H2ac11, Cenpl, Erbin, Iba57, Zbtb18, Zbtb9, Ttc1, Gkap1, Sass6, Sec24c, Insl6, Xpo7, Atp5f1c, Cers2, Rad9a,
Ube3a, Zfp511, Abca2, Zwilch, Dlg4, Tmem50b, Grk6, Eme1, Dtx3l, Mbnl1, Ttyh3, Uevld, Cyb561d1, Fam222b, Bckdha, Tmem169, Slc25a12, Snw1, Prdm5, Prkar2b, Slc66a1, Csde1, Utp6, Txndc15, Slc16a1,
Cpeb3, Gm20518, Smarca4, Slc31a1, Urb1, Nfu1, Gm20458, Cisd3, Usp43, Slc35b2, Klf3, Ndufab1, Ano7, Spcs2, Fbxo7, Bpnt1, Rps5, Haus5, Arid4b, Kifc5b, Sco2, Pofut4, Kif19a, Suclg2, Idi1,
Arl5b, Tmed9, Pip5kl1, Bhlha15, Gins4, Fbxw5, Rnf4, Rdh10, Kdm5a, Prmt7, Rasgrp4, Naa40, Glb1l2, Nedd8, Acsl3, Zfp397, Fignl1, Nol12, Dnajc1, Fech, Pabpc1l, Rfwd3, Pou6f1, Lyrm1, Atp6v1e1,
Cdc42se1, Jup, Rasd1, Cntrob, Zmiz1, Hsp90aa1, Rfc3, Zfp367, Ube2j2, Rcan3, Disp3, Scrn3, Cdkl2, Hemk2, Atp11c, Akt1s1, Ttc38, Bhlhe40, Lrrfip1, Frg1, Srebf2, Dclk2, Churc1, Rxra, Cbln1,
Hfe, Atp6v1h, Zfp710, Dnajb14, Atp5pf, Oaz2, Itgb3bp, Dpp7, Zdhhc24, Lysmd1, Syncrip, Impa1, Mafa, Abhd18, Lamc1, Atxn2l, Nf2, Pmm2, Spc25, Nfatc2, Zfp865, Zc3h7a, Ncor2, Rtl6, Zbtb7c,
Dennd2a, Ralb, Magt1, Mblac2, Sel1l, Ccdc6, Cdk7, Ube2f, Mafb, Aldh4a1, Ahctf1, H2-Eb2, Odad4, Gcdh, Ocel1, Krr1, Traf3, Gm37988, Mitd1, Chst12, Ccnh, Mrps27, Rhou, Rps6, Specc1l,
Tnpo1, Coprs, Narf, Skic3, Zdhhc15, Xab2, Ca9, Rufy3, Mlph, Vps11, Atad2b, Snapin, Gatd3a, Hebp1, Ssr3, Otof, Ubr4, Amn1, Rrm2, Foxred2, Bcl10, Rpl10a, Tssk6, Lcorl, Golga4,
Men1, Trappc8, Tomm7, Mctp2, Cuta, Csgalnact2, Mrps7, Ostc, Arhgap8, Dnajc4, Ficd, Ropn1l, Brms1, Rmp64, Snta1, Rsad1, Mamdc4, Nek6, Zc3h3, St6gal1, Gm3336, Rnf31, Eepd1, Gpr107, Zfp672,
Eif2a, Ncaph, Abhd12, Bcap31, Carm1, Fam168a, Skic2, Spef1l, Ablim1, Kpnb1, Ube2h, Zcchc18, Tepsin, Ppp2ca, Oser1, Tmem151a, Hsd17b7, Hectd3, Pdia3, Ubr5, Eif2ak1, Map4k5, Rhobtb1, Zdhhc6, Prrc2a,
Rab14, Ubox5, Plekha1, Cstf2, Trak2, Tdg, Nfil3, Akap11, Rgs9bp, Borcs6, Echdc3, Sco1, Nbea, Ercc3, Aox1, Gon7, Sf3b1, Vps26c, Aco1, Psmd10, Nrg4, Tsfm, Eeig1, Zfp39, Ssb,
Spart, Ddx39b, Atf6b, Btla, Fhip2b, Zfp319, C1d, Ncstn, Alyref2, Ccdc126, Nit2, Smad6, Slc9a5, Zbtb14, Kif15, Sntb1, Wdr11, Eef1b2, Acsf3, Babam1, Wdr6, Kdsr, Cdk5rap1, Srf, Nfkbid,
Pigh, Fam162a, Vcan, Ttc19, Thg1l, Pigb, Rps14, Kidins220, Tmem259, Farp2, Ascc2, Stim2, Gtpbp6, Dusp7, Rictor, Rexo4, Baiap2, Fam168b, Rgp1, Ap3d1, Kptn, BC024978, Rsl24d1, Timm8b, Bcs1l,
Trmt11, Dner, Fkbp4, Sack1d, Slc4a11, Strap, Pin1, Coro2a, Wdr18, Stox1, Babam2, Tnfsf13b, Dcaf11, Atp6v1a, Scube1, Tiprl, Vangl2, Plpp6, Emc2, Hmgxb4, Lamtor4, Rnd2, Eif2d, Nop2, Capza1,
Pomgnt1, Strbp, Zmynd8, Tiam1, Cd40, Inhca, Vps9d1, Dcp2, Bcl7c, Tnks2, Atp11b, Tgm2, Plekhb2, Uqcrc1, Trim11, Zfp142, Spaca6, Psmd3, Trappc2, Il1rap, Nudt21, Zfp106, Lasp1, Jmjd7, Sacs,
Nek2, Cit, Mon1a, Pheta2, Rassf7, Cops7a, Nek11, Ciao3, Per2, Stk36, Zscan25, Abhd17c, Cetn4, Rexo5, Dnaja4, Rpl4, Dnttip2, Nbeal2, Lgals8, Nae1, Marf1, Chkb, Ctc1, Srpk3, Cipc,
Chrna4, Evi2a, Ehf, Ros1, Hells, Fbxl9, Add1, Depdc5, D8Ertd738e, Pramel12, Foxd1, Rpl28, Abcc1, Lcmt1, Irgm1, Zfp213, Zbtb3, Hadhb, Cstad, Paip2b, Rccd1, Pnp, Kbtbd2, Wwc2, Cdipt,
Prmt6, Yes1, Ranbp9, Mrpl1, Zbtb49, Trpm8, Tfe3, Cdiptos, Spmap2l, Manba, Asrgl1, Tas1r1, Mto1, Ak8, Aim2, Setbp1, Zfp268, Cep131, Ccdc134, Pcm1, Slc26a6, Prune2, Trim8, Sh3bp5, Nucb2,
Pkmyt1, Tmem120b, Diaph3, Il9r, Sap30, Larp1b, Uchl3, Cep135, Stam2, Tor3a, Kat6a, Syp, Fam227a, Tubg2, Trrap, Gtf2f2, Tm7sf3, Il2rb, Nktr, Prpf4, Gnl2, Adam15, Stom, Rgs16, Drc1,
Gen1, Map1a, Tssc4, Agt, Ugcg, H2aj, Gnpda1, Eif2b3, Crybg2, Dgcr6, Rybp, Satb2, Asb3, Zfyve9, Fbxl3, Tacc1, Ctxn2, Rps15, Slfn5, Arhgap19, Usp21, Cytip, Hinfp, Nom1, Hivep1,
Pold2, Mob2, Map3k10, Arl4d, Snx13, Faf2, Supt3, Isoc2a, Pnkp, Iqgap2, Zfp51, Hadha, Zfp748, Sdhd, Slc50a1, Polr1a, Taf6, Ptk7, Fem1c, Uvrag, Zmiz2, Pi4ka, Taf4b, Ap1ar, Acss2,
Cep126, Cops7b, Atp2a2, Pgam1, Nadk, Letmd1, Slc36a1, Rab12, LTO1, Txnrd3, Ark2n, Epha1, Aaas, Gpd1l, Cyb561d2, E4f1, C2cd5, Uchl5, Eif5a, Zscan22, Nsd3, Magoh, Fam53b, Nup188, Galnt18,
Plk3, Zswim7, Psmc3, Ipcef1, Gngt2, Sdhaf4, Tbk1, Glb1, Arhgap1, Picalm, L3mbtl2, Cdin1, Desi1, Cd2bp2, Ncoa2, Cpsf6, Slc39a6, Supv3l1, Wdpcp, Cyb5rl, Efhd2, Cwc27, Svop, Coxfa4, Cebpd,
Fam8a1, Lrrc8a, Lactb2, Gfm1, Farp1, Psma1, Zfp560, Polh, Sbno1, Vat1, Ybx1, Rbm25, Dido1, Usp49, Eif3k, Prpsap2, Ssrp1, Abcb7, Gcnt1, Akap10, Ddit4, Tmem138, Fbxo9, Gzf1, Dcaf5,
Ttc39b, Zfp764, Son, Sf3b4, Irf2bpl, Vps36, Tpi1, Thoc2, Nrtn, Cenpi, Leprotl1, Fbxo4, Ppp1r7, Ankrd17, Nedd1, Oga, Cd72, Smcr8, Ccnl2, Slc25a51, Kbtbd3, Oat, Pianp, Fam219a, Twf1,
Cep97, Ppp4r4, Fbxl13, Traf4, Acp6, Rhoa, Dnaaf11, Slc16a6, Slx4, Ciart, Ralgapa2, Slc35a1, Wbp4, Ccdc122, Rgmb, Golph3, Pdia4, Klhl6, Asb6, Bfar, Sh2d5, Tbc1d10b, Mul1, Cep128, Gfer,
Sfxn1, Gpn2, Gca, Rab11fip5, Qtman, Dynll1, Stxbp1, Fastkd2, Ccpg1, Usp47, Crcp, Ppat, Fbxo48, Hint3, Ap5b1, Lrrc3, Zmynd10, Usf1, Osbp2, Kiaa0100, Immt, Atp6v1d, Kazald1, Klhl20, Chrdl2,
Gapvd1, Ssx2ip, Zfand2b, Cltb, Agfg1, Rabgap1l, Fbxl15, Kiz, Helb, Ldha, Ddx55, Pdlim7, Eif3d, Sars1, Rnf24, Cbx6, 4931422A03Rik, Zrsr2, Tm9sf2, Cse1l, Eif2b1, A930004D18Rik, Cmip, Rlf, Litaf,
Nup43, Txnl1, Uba7, Suz12, Ctso, Hivep3, Sec31b, Cry1, Tnfrsf8, Ppp1r16a, Ap3s2, Mospd3, Abhd14a, Trnau1ap, Fbxl12, Zcchc9, Eif5a2, Lhx6, Tpcn1, Acaca, Endov, Mtpap, Tspan14, Fdps, Recql,
Prkn, Sack1g, Spmip7, Chpf2, Mrpl52, Spata13, Pabpn1, Stx1b, Pagr1a, Ppm1b, Gm2a, Shc1, Slc17a7, Mtr, Fsip1, Ptpn12, Pdcd6ip, Cmtr1, Pgam5, Retsat, Nudc, Entpd2, Shprh, Ehd4, Trib2,
Agfg2, Plekhg1, Vrk2, Pxdc1, Cep20, Creb3l2, N4bp1, Gps1, Cdkn2b, Tm7sf2, Stard10, Rsl1d1, Klhl21, Noc2l, Terf2ip, 1700010I14Rik, Pcgf1, Psmb3, Zfp598, Gm26965, Map3k1, Pidd1, Dlgap4, Plrg1, Slc20a1,
Hcfc1r1, Map3k15, Phlda1, Elac2, Vps45, Eps15, Sgsh, Mob3c, Pitx3, Impdh2, Twf2, Pdcl, Nod1, Atg9a, Polr1e, Camkv, Vma12, Ezh1, Bcas3, Gdi1, Fosb, Katnbl1, Pgpep1, Cdca7l, Rps15a,
Rab5b, Esrp2, Treml2, Trim21, Krabd3, Slc67a2, Grn, Nuak2, Fem1a, Mtfmt, Nln, Trmt112, Atxn10, Mospd2, H3-3a, Fgr, Cgref1, Chchd6, Kdm3b, Dbt, Iscu, Ppp2r5d, Fam234a, Sugp1, Mphosph9,
D630036H23Rik, Wdr35, Fbxl14, Cdk2ap2, Otud7b, Pradc1, Thoc6, Irak2, Dusp14, Ccdc74a, Cdk8, Cdkn1b, Kcnq3, Map1s, Mff, Trim34a, Zscan21, Syne3, Nop58, Crebzf, Hs1bp3, Baz2a, Garin5a, Vamp3, Pank2,
Rnf135, Agl, Alg9, Ccdc25, Srsf7, Apold1, Ubxn11, Gpr183, Prpf8, Edem3, Cinp, Siah2, Nmrk1, Rps6kb1, Eri2, Wdr5, Edc3, Gsk3a, Ndufb7, Clk4, Nectin1, Aurkb, Sypl1, Tsr1, Acbd3,
Fam78b, Tvp23b, Hpca, Senp7, Bclaf1, Stard13, Ndufs6, Gclc, Bmal2, Cnbp, Rnf149, Samd1, Snai1, Med31, Med12, Smarcd1, Eml4, Zfp7, Nacc1, Ndufc1, Gopc, Ksr2, Glud1, Fbxo42, Dip2a,
Atp8a1, Dync1i2, Psmd2, Sec22a, P4ha1, Abcd3, Tmem256, Appl1, Nuf2, Npl, Aga, Pcdhgc3, Utp20, Ints13, Sdhb, Cul1, Mrpl16, Stx17, Unc5b, Actn3, Prkab1, Tmem185b, Nrde2, Nme3, Gsk3b,
Bpnt2, Cfap54, Ifnar2, Trdmt1, Parn, Ndufaf5, Ap4b1, Mtbp, Gins1, Phf13, Septin6, Htr6, Mastl, Bckdhb, Septin2, Vps39, 2310057M21Rik, Fam131c, Zbtb33, Krcc1, Ptprc, Tmem59, Cenatac, Ankrd40, Zc3hc1,
Spib, Kif13b, Slx1b, Nrn1, Stau1, Sae1, Lsm3, Zswim2, Atmin, Abr, Nop10, Ppil2, Cdkn2d, Zfp758, Hint2, Smurf2, Fabp5, Clcn7, Aasdh, Ptger3, Zcwpw1, Itgb3, Zfp788, Zfp667, Eloc,
Map2k1, Myo9a, Palld, Tmem170b, Ankrd50, Lars1, Rmnd5a, Faf1, Dbr1, Mmgt1, Ccnb1, Ntan1, Osbpl2, Cers6, Cpt1b, Smim33, Pgm3, Lpcat3, Hist1h2ap, Cnn3, Gorasp2, Nrros, Trim45, Ahsa2, Rad23a,
Gfod2, Cd37, Unc119b, Usp33, Ndufaf4, Dctpp1, Ogfod3, Pygo2, Adamts6, Dynlrb1, Cxcr5, Gins2, Gar1, Ddit3, Secisbp2, Dusp11, Dock6, Mob3a, Shroom3, Zfp36, Tesmin, Zfp444, Klhdc10, Ddx27, Nr1d2,
Tfg, Mef2b, Ublcp1, Penk, Stx7, Rabgap1, Usp28, Lgals3bp, Dusp2, Arhgef16, Sde2, Cfap300, Dsel, Syap1, Rbfa, Ano6, Smyd5, Rspry1, Gm20422, Ppp1ca, Ypel2, Ccsap, Arfgap3, Zbtb1, Zfand4,
Tyw1, Tab3, Nufip1, Plbd2, Ncf4, Timm10, C8g, Pdcd11, H2ac13, Slc5a3, Zfp605, Ppp4r1, Gbp4, Ptges2, Pnma2, Mre11a, Strada, Slc2a4, Ssh1, Brk1, Chtop, Vkorc1, Tlr12, Gprin3, Pjvk,
Qpctl, Qars1, Pld4, Lyl1, Commd7, Ube3c, Ppfibp2, Paxbp1, Camk2g, Pnrc1, Dhrs13, Bysl, Gpt2, Chaf1a, Mapk6, Tbcd, Rpl15, Golga1, Cep164, Cep295, Ncapg, Pkn3, Rbm12, Tcp11, Lrrc8d,
Psmd4, Dnai7, Per3, Eif3l, Prcd, Yju2b, Wsb1, Cars1, Sbk1, Map9, Cmtm7, Ufl1, Trim44, Msl3, Eri3, Zfp599, Gata2, Pkhd1l1, Mrpl11, Tmem63a, Pigp, Impa2, Casp7, Ercc6l, Sh2b3,
Zscan20, Map7d1, Gls, Cdk19, Cd46, Lypla1, Jmjd1c, Dcaf1, Pld2, Exosc10, Ssbp4, Enkd1, Map2k2, Invs, Exo5, Map6, Taf1c, Polr2c, Slc25a5, Ajm1, Pigx, Snap29, Shld1, Nme5, Ppm1g,
Ulk1, Rpl13, Spag6, Prpf4b, Pcnx3, Myb, Zfp90, Tubgcp3, Tmem60, Myh9, Spns2, Trp53i11, Echs1, Sct, Tha1, Pxn, Adap2, Copa, Eef1akmt3, Mapkapk2, Fkbp8, Serf1, Cmah, Nudt16, Rev3l,
Zfp526, Atat1, Smap1, Flna, Tmem167, Etf1, Zfp974, Mmab, Cd80, Mical2, Pdxdc1, Lmf1, Mettl15, Glmn, Tsen34, Dennd10, Med17, Rab9, Ufd1, Wnt10b, Arhgdib, Shisa5, 9430097D07Rik, Tbc1d22b, Olfml2b,
Snapc2, H60b, Pex16, Atoh8, Tmem115, Arglu1, Trap1, Mllt3, Mbtps2, Il18r1, Disp1, Sec23ip, Ghdc, Gtf3c5, Cyth1, Zbtb7b, Iglon5, Pik3c2b, Abcf3, Gclm, Mtor, Naa15, Tlk2, Dcp1a, Cpsf2,
Polr2a, Ubap1, Actg1, Rpl35a, Pias3, Mrps33, Cep19, Ess2, Nr3c2, Afap1l2, Cyria, Nob1, Tex14, Pbxip1, Gas2, Mysm1, B4galt7, Gm26920, Nrep, Trip11, Mllt10, Dap, Alas1, Gpatch3, Stx8,
Naa12, Grsf1, Fbf1, Pou2af1, Snx32, Hnrnpab, Tomm6, Phip, Ksr1, Rassf4, Heatr3, Siae, Ankrd44, Atg4a, Ptpn6, Trim26, Mrps35, Ndufs8, Sucla2, Slc7a7, Wdfy3, Map2k6, Cep170b, Prpf18, Ccdc97,
Eci2, Rnf227, Zfp286, Nop56, Ddx24, Rab43, Lats2, Ncoa1, Dnajc7, Birc6, Vav1, Sec13, Dlst, Kcnn1, Naxe, Huwe1, Entpd7, Rbks, Ipo13, Als2cl, Ctnnal1, Lrwd1, Tfcp2, Neurl3, Mcm3,
Glra1, Haspin, Rfc2, Stac2, Fam110a, Enox2, Usp10, Ckap2l, Slc45a3, Macrod2, Cic, Por, Galnt11, Hmbs, Rusc1, Dtwd1, Acad11, Zfp768, Bap1, Npm1, Zpbp, Adipor2, Samd15, Isl1, Yars1,
Arfip1, Ndufb3, Hectd2, Gprc5b, Peli3, Timm9, Nap1l5, Slc3a2, Ercc4, Oard1, Mgll, Zfp457, Maml1, Proser3, Selenow, Usb1, H2ac7, Fhad1, Tmem67, Nfya, Ulk3, Ppm1e, Ifngr1, Tbc1d1, Trappc2b,
Med30, Cib2, Kansl2, Tmem11, Dlg3, Atf6, Spty2d1, Kctd7, Ranbp10, Dcxr, Zbtb22, Inpp4a, Rab23, Srsf1, Tm9sf3, Atg16l1, Dock8, Serpine1, Calm2, Als2, Esf1, Cul3, Tnfaip8, Tmco6, Vps37d,
Rfc1, Mef2a, Cbfb, Pet100, Cacnb2, Hpcal4, Dzank1, Uqcrh, Cars2, Prdx5, Lbr, Arid1b, Mindy1, Ctdnep1, Prr14, Surf6, Nab2, Hspa9, Gcat, Saysd1, Ptch1, H4c1, Sdk1, Socs4, Cd83,
Gpcpd1, Pag1, Serinc5, Aimp2, Erp29, Rps19bp1, Snrpd2, Gk, Man2b1, Pou4f1, Tmem39b, Ccr7, Epas1, Utp18, Katnal1, Tbc1d10c, Plcd1, Fn1, Pds5b, Rhoq, Atp1a1, Glipr2, Ldlrad3, Lhx1, Ppp1r16b,
Papolg, Atp5mc1, Bag6, Nbas, Osbpl11, Wac, Egr1, Sla2, Rcc1, H1f3, Tceanc, Becn1, Slc35f3, Polr1g, Vmp1, Ak3, Cdk11b, Tex2, Etv6, Ddx1, Def8, Fndc3b, Tmem229b, Arsa, Wdr62,
Rp9, Ro60, Cenpa, Ube2k, Rwdd4a, Klhl2, Mgat1, Lsm14b, Afg3l1, Setd5, Erlin1, Gpd2, Acaa1a, Cnpy3, Sall3, Nxn, Tmem38a, Rnps1, Gm21961, Usp16, Nkapd1, Wdr53, Arap1, Cdk2, Cdc37l1,
Emd, Gm20695, Stau2, Cenpu, Ptpn1, Fyttd1, Mrpl14, Prmt2, Ube2r2, Agrp, Fzr1, Tipin, Rbm5, Atp2c1, Eif4e2, Blvrb, Arhgef2, Cenpt, Kif3a, Zfp383, Klhl11, Gpr176, Zfp346, Cyb5r4, Zfp709,
Ppp3ca, Mrpl18, Phf21b, Lrp12, Il23a, Cdc37, Dnajc12, Phrf1, Ogfod2, Bag2, Rcn1, Fus, Enc1, Tbc1d10a, Ppp2r2d, Uba2, Eef1e1, Slc35d2, Dock3, Thy1, Rbx1, Glyr1, Coil, St14, Ccar1,
Pde4d, Esco2, Lancl2, Sla, Cfap52, Zfyve28, Tbl1xr1, Tpm4, Gbp10, Pclo, Bcor, Gnai3, Cnot8, Hspa4l, Sgo2, Smdt1, Tnfrsf26, Abhd5, Sf1, Phospho2, Gpr83, Ccnt2, Ehmt2, Rffl, Guk1,
Snapc5, Pigc, Sirt1, Rab33a, Cxxc4, Dlg2, Ninj1, Heatr5a, Max, Pik3r6, Xxylt1, Gtf2a1, Nr4a2, Ppie, Crlf1, Ikbkb, Orc6, Bcorl1, Bag4, Dpysl2, Polr2k, Carinh, Npc1, Emb, Nagpa,
Mvb12b, Eef2, Ppp3cc, Gm3625, Slc25a38, Dazap2, Ninl, Tapbp, Tent5a, Inpp5f, Il1r1, Acbd5, Trappc6b, Slc25a22, Gm42957, Ppp2r5a, Gm21985, Rnaseh2b, Shank1, Slc10a4, Ptrh1, Elk3, Rac1, Dus3l, Tmem198,
R3hdm4, Csnk1a1, Shb, Spryd3, Inpp5b, Spdya, Rab30, Ccnb2, Sacm1l, Atp6v0b, Zc3h6, Cflar, Cenpb, Mettl3, Dcaf17, Serinc3, Dapk2, Isoc1, Wfs1, Bcl2l1, G3bp2, Gpx4, Resf1, Tma16, Arhgef6,
Irag2, Pcgf5, Vwf, Nxf1, Rdh5, Ddx46, Myh10, Parp14, Pnpla8, Ganc, Micos13, Hmox2, Dot1l, Kpna1, Zfp277, Etv3, Glt1d1, Cbln3, Kcna3, Niban2, Morn1, Atxn7l2, Slc19a1, Wdr77, Fermt3,
Ppp2r2a, Rpl23, Isg20l2, Cdk5rap2, Fbxl18, Cul9, Ginm1, Arpc1a, Phka1, Ddx50, Ppp1r21, Myrf, Kctd12, Pdpk1, Zfp28, Clk2, Dalrd3, Eif4g2, Tnks, Heatr6, Mettl13, Niban1, Tmem106b, Zbtb5, Wdcp,
Ptger1, Ptpn2, Snrnp48, Snx21, Sar1a, Catspere2, Ccdc102a, Tmem216, Il27, Usp3, Scml4, Rpl3, Cebpg, Osgin2, Ctps2, Nusap1, Pdf, Samsn1, Polq, Ppard, Ccdc50, Glrx2, Ppwd1, Ankle1, Acadsb,
Wdr81, Cep250, Frs2, Tap1, Kpna6, Ctsc, Prkd2, Stk38l, Fam72a, Msh5, Tmx4, Pcif1, Zfand1, Cited2, Dok1, Sh3bgrl2, Dyrk1b, Ndufa12, Rb1, Akr1b10, Maged2, Top2b, Zc3h4, Pear1, Aldh2,
Aff1, Glul, Idh3b, Dedd2, Pip4p1, Klhl15, Tuba8, Nubp1, Alkbh2, Ier3ip1, Khk, Mpv17l2, Daxx, Ubp1, Polr2b, Tob1, Prrc1, Camk2d, Il4ra, Atp23, Zpr1, Htatip2, Cep89, Slc30a1, Lta,
Oxld1, Zc3h13, Tfcp2l1, Dll1, Ccnl1, Wdr25, Mfap3l, Pdzd11, Tap2, Ttc5, Nsa2, Snx4, Fam117a, Slfn2, Gpx7, Hars1, Barhl1, Sik3, Mars1, Wdr83os, Ier5, Nxt1, Chchd2, Tmco4, Bin2,
Strn4, Ppp3r1, Foxa1, Baz1a, Ugt1a10, Sir2l1, Actr3b, Ccdc163, Dhrs1, Tcf24, Txndc9, Ccdc125, Otud5, Itga5, Mageb3, Grk5, Acvr1b, Ankrd46, Relch, Dgkq, Maf1, Tysnd1, Ubtd1, Slc66a3, Arfgap2,
Stil, Tcea1, P2rx7, Prrg1, Usp40, Slc35b3, Enpp4, Tomm40, Pygb, Ssr4, Poc1a, Llgl2, Snrnp25, Gabarapl2, Fam234b, Timm22, B4galt3, H2ac8, Snip1, Rab18, Prkaa1, Nsmce4a, Urod, Uqcc2, Meaf6,
Trbv1, Bloc1s1, Pdlim2, Arl6ip4, Cdon, Acaa2, Zdhhc14, Zfp653, Klhl8, Slc39a11, Mrto4, Edf1, Dtl, Tbpl1, Srsf6, Kdm1a, Fam135a, Rbms2, Pex5, Tubg1, Ndufb8, Hdgf, Atp5pb, Sergef, Fbxo21,
Opa1, Egr2, Tmem223, Lactb, Depdc1a, Slc25a33, Napg, Bcl7b, Bloc1s5, Chek2, Wwp2, Bnip1, Osgep, Kat6b, Eml2, Eef1g, Ankrd42, Fbxo45, Wdr70, Pls1, Zfp568, Bak1, Gm5444, Tlnrd1, Pik3cg,
Coxfa4l3, Mthfd2l, Uqcrfs1, Tagln2, Sugp2, Gprc5c, Pnma8b, Pdss2, Hook1, Brpf3, Lyar, Txlng, Mplkip, Axdnd1, Rxrb, Ikbip, Ift27, Vwa8, Nectin2, Tle6, Fzd4, Ppp2r5b, Cnnm2, Fuca1, Zfp932,
Nop9, Fubp3, Nop14, Sanbr, Pkig, Ypel4, Tgfbr2, Ipmk, Kbtbd11, Marchf3, Smc1a, Yy2, Slc7a6os, Gtpbp8, Flot1, Sav1, Miga2, Zfp54, AW554918, Ccdc18, Tecr, Klc3, Rpl24, Ube2q1, Tomm22,
Sumf2, Pkp2, Gdpd1, Nt5m, Gss, Ppp1r37, Nipal1, Abce1, Sh2b1, Cfl1, Rps6ka4, Ythdf1, Paxx, Atp5f1e, Depdc1b, Dhx30, Sh3glb1, Mat2b, Aunip, Tsga10, Rpl14, Tle2, Kxd1, Cstf3, Mrps15,
Atp6ap2, Mrps24, Snx8, Hapln1, Cacul1, Mrpl46, Bms1, Zdhhc7, Ilf3, Slc25a19, Ubac2, Mov10, Slc4a2, Slc25a27, Sugt1, Traf6, Zfp451, Cd63, Rnpc3, Rad52, Trappc10, Loxl3, Arl2, Akr7a5, Prkar1a,
Ubl7, Ifit1, Znrf1, Abcd1, Trpm4, Rasl2-9, Mtres1, Fam13b, Dffa, Cep55, Cnot12, Zfp592, Rnaseh2a, Zfp638, Wdr48, Hibadh, Rnf103, Mbd4, Trip13, Zmat5, Milr1, Rmi2, Tmf1, Tmx1, Hexb,
Lzic, Blmh, Usp53, Trim32, Slc25a23, Hmbox1, Aak1, Ralgds, Trp53bp2, Hycc2, Myo9b, Rhoh, Ubc, Vps33b, Lnpep, Lonp2, Extl2, Dgkz, Ap3b1, Tubgcp5, Tert, Lmbr1l, Banp, Trbv31, Agap3,
Dhfr, Lpar2, 4930524J08Rik, E2f1, Top3a, Taf5, Itgal, Btf3l4, Lgmn, Dus2, Scn4b, Vma22, Megf8, Scarb1, Pip4k2a, Fut4, Naa35, Tmem161a, Large2, Lhfpl5, Cfap57, Pla2g6, Atxn1l, Arl2bp, Tmem217,
Anapc1, Set, Bnip2, Ppp1r13l, Rfk, Tsen54, Cd68, Fbxw17, Mapkapk3, Tgif1, Cd19, Bbip1, Dnali1, Dpm1, Zbp1, Zap70, Aldh3a2, Grtp1, Cdk9, Kmt2b, Hpf1, Naprt, Ube2l3, Fam107b, Rbm6,
Ube2e2, Mpz, Rpap1, Serp1, Gab3, Mepce, Nsun2, Mdh1b, Ttll12, Stk24, Ddx41, Nadk2, Dnhd1, Rbm47, Ppp1cc, Rragb, Eif4b, Dnajc3, Nol10, Eml5, Lyst, Polr3f, Jak3, Dennd2d, Irf9,
Brsk2, Fhod1, Nos2, Cnot9, Srbd1, Glt8d1, Lin7b, Cd79b, Pdik1l, Zbtb35, Tex10, Sfr1, Zfp282, Ddx21, Helz, Mrpl28, Map4k4, Grhpr, Clip1, Erp44, Elp6, Cfap410, Mob4, Decr2, Adamtsl5,
Nthl1, Swsap1, Ctxn1, Kcmf1, Gng5, Tpr, Smarce1, Pitpna, Ppm1d, Polr1b, Slc43a1, Pkn2, Fam163a, Dffb, Atp5f1b, Tmem41b, Dclre1a, Trappc5, Zfp948, Top3b, Emc10, Ankrd26, Rex1bd, Nradd, Vps37c,
Sirt2, Cd164, Lrrc57, Dpm2, Hacl2, Supt4a, Efl1, Fam32a, Noc4l, Isoc2b, Rbm4b, Gpn1, Nipal3, Tmem131l, Bcl2l11, Ocrl, Fastk, Ap2a1, Ruvbl2, Vps4b, Upf3b, Rpl7a, Nsmce1, Cdca2, Ostf1,
Nxpe2, Celf6, Rps6ka2, Plpp7, Gm20390, Actr5, Actl6b, Ppa1, Hint1, Rtf1, Zdhhc20, Mettl8, Atp2a3, Gnb1, L1cam, Terb1, Tspan3, Rps25, Ndufa5, Slc25a40, Vgll4, Ankrd13d, Fbxw2, Creld2, Cacybp,
Tdrd7, Nup133, Ms4a4b, Iqsec1, Il17d, Erich2, Mapk4, Wdr82, Cnksr3, Ctsl, Hira, Slc52a3, Mrps34, Zfp874b, Zswim3, Mtx3, Mpp1, Gemin2, Zcchc24, Dlgap3, Stx2, Yy1, Mboat2, Pdlim5, Pdhx,
Inpp5k, Hbs1l, Isyna1, Pde4dip, Tor2a, Fam167a, Zkscan3, Mrpl23, Sec61a2, Bloc1s4, Gpi1, Mtfr2, Vamp2, Orai2, Gm5617, Snrpb2, Asb14, Arv1, Carf, Zdhhc4, Zfp882, Zfp512b, Tcf7l2, Caap1, Ly6e,
Usp27x, Pals1, Timm21, Tmem161b, Naa60, Coq4, Gspt1, Larp1, Tom1l2, Tmem94, Qtgal, Specc1, Zfp35, Efr3b, Yipf5, Fbxl20, Ndufs3, Mbd2, Crat, Iars2, Cldnd1, Mus81, Skp1, Dnaja2, Slc35d1,
Wdtc1, Efr3a, Nin, Dctn2, Nsfl1c, Zfp335, Mpp2, Ccdc61, Eif4ebp2, Cct2, Slc19a2, Gatd1, Grik3, Gatad2b, Foxm1, Tbc1d16, Atg3, Ube2d3, Mrpl53, Taldo1, Cert1, Creb3, Limd2, Polr2j, Fgfrl1,
Arel1, Nrp2, Clint1, Zdhhc8, Rhebl1, Lrrfip2, Tnfrsf1b, Rnf215, Ahcy, Fanci, Uqcc1, Cep152, Xrcc4, Nol4l, Xpnpep1, Ankrd28, Limd1, Atf5, Adat1, Tax1bp3, Atp2b1, Bbx, Cherp, Trmt10b, Pnpla2,
Heatr5b, Helq, Rhbdd3, Cyb561, Herc1, H2az2, Tle1, Pa2g4, Coro1b, Inka2, Rps29, Ctdsp1, Phb1, Khdc4, Bach1, Ywhaq, Sri, Trp53inp2, Leo1, Mob1a, Tmem132a, Txndc11, Lig1, Exosc9, R3hdm2,
Mfap3, Tcf25, Poln, Prdm10, Cep295nl, Hnrnpdl, Mrpl22, Ube4b, Rab22a, Osgepl1, Golm1, Sgta, Extl3, Lysmd4, Trmt1, Xpo1, Tfap4, Tox4, Dcakd, Hecw2, Hmgn2, Pick1, Bacc1, Exosc7, Xntrpc,
Lsm14a, Nsd2, Rnf123, Kbtbd7, Dolk, Ifit1bl2, Cpped1, Smn1, Eid2, Eif1a, Vcl, Srgn, Selplg, A930033H14Rik, Madd, Dctn5, Rcbtb2, Srsf11, Pomp, Pnpla6, Zdhhc13, Aamp, Reep5, Dhrs7, Agtpbp1,
Lzts2, Smpd2, Pdcd2l, Mrpl55, Clcf1, Cutc, Srm, Septin11, Arvcf, Etfrf1, Sec23a, Ice2, Nsrp1, Cdc25a, Pepd, Foxo3, Nup107, Porcn, Ufsp2, H2-T23, Nckap1, Utp15, Ercc6, Ly6m, Tnfrsf23,
Eif1ax, Sin3a, Drc10, Marchf8, Ramacl, Tnni2, Zfp101, Mcm6, Ddx56, Pik3c2a, Rnf26, Afg1l, Akap5, Kat2a, Malt1, Per1, Prkag2, Rev1, Fen1, Calcrl, Dnai2, Kdm2b, Sirt4, C730034F03Rik, Mtmr9,
Pgm2, Pkp3, Iffo1, Kdm8, Rae1, Rnf111, Plxna1, Katna1, Wdfy4, Yeats2, Gltp, Ctdspl, Mcph1, Plekhg2, Pex7, Afg3l2, Gm10190, Trmt1l, Prps1l3, Arih2, Ttc32, Armc9, Sack1f, Nipa2, Lig4,
Tnfrsf21, Ptpn7, Capn1, Sdr42e1, Nabp2, Selenoi, Ahcyl2, Naglu, Nmbr, Wipi2, Ier3, 4930522L14Rik, Kbtbd8, Dnajb12, Prdx2, Dnajb11, Rrn3, Exosc2, Ccdc9, Mylip, Chic2, Azin2, Ralgapa1, Ap5s1, Ptma,
Crip2, Ska3, Tyw3, Mrpl39, Pikfyve, Togaram1, Pim3, Kdm4b, Wnt11, Slc15a4, Rgs1, Cacna1h, Knl1, Ormdl1, Ca5b, Rassf8, Ubxn1, Nit1, Ogdhl, Pstk, Ndufs7, Fam171b, Engase, Fbxw8, Psmb7,
Ighmbp2, Plxnb1, Plin5, Rhov, Rars2, Mettl18, Cep57, Metap1d, Gm9949, Ctla4, Rbm10, Slc16a3, Dhx9, Smad2, Jrk, Cyb5d2, Asah1, Zmym1, Rpl31, Tmem231, Hsd11b1, Meiosin, B3gnt9, Wdr41, Rps7,
Mlst8, Uba1, Tmem268, Gm27029, Homez, Ptrhd1, Mta2, Asb8, Gm10392, Gemin7, Dennd11, Mical1, Dock11, Gm37240, Gpn3, Ccdc146, Nosip, Msmo1, Ppp2r3c, Tmub1, Ndufa2, Zfp696, Ece2, Phlpp2, Tst,
Itm2c, Gdap2, Ptpn18, Mid1ip1, Atosa, 4930519G04Rik, Rchy1, Ndfip1, Prdx4, Ezr, Map4k1, Gtf2h4, Tmem41a, Jagn1, Rps12, Psmf1, Zfp280c, Tbc1d22a, Alg1, Gdf9, Cactin, Chpf, Fnip2, Nudt19, Zfp94
